normal DNA-7-methylguanine glycosylase activity
Schizosaccharomyces pombe, PomBase single-locus phenotype annotations

A molecular function phenotype in which the observed rate of DNA-7-methylguanine glycosylase activity is normal (i.e. indistinguishable from wild type).

Identifier: FYPO:0000696
Parent terms: is a normal catalytic activity

Genes whose perturbation gives this phenotype (1):
- mag1 (DNA-3-methyladenine glycosylase Mag1): mag1-H64S (amino_acid_mutation, Enzyme assay data) PMID:21960007; mag1-F158S,S159G (amino_acid_mutation, Not assayed or wild type, Enzyme assay data) PMID:21960007
